Organism: Homo sapiens
Source: Enrichr library DisGeNET
Set type: genes associated with a disease
Resource: https://www.disgenet.org

Genes (17):
APOB, CD177, CDAN1, CDIN1, ENTPD1, EPO, ERVK-20, ERVW-1, GLRX5, HBA1, HBA2, KIF23, KLF1, PGF, PUS1, TFR2, TNF

Set: Erythroid hyperplasia
